WP_KILLER_CELL_IMMUNOGLOBULIN_LIKE_RECEPTORS_AND_HUMAN_LEUKOCYTE_ANTIGEN_C_PATHWAY
Homo sapiens, MSigDB 2026.2.Hs, WikiPathways

Killer cell immunoglobulin like receptors and human leukocyte antigen C pathway

Exact source: WP5576

Members (22):
- CSF2 (colony stimulating factor 2)
- KIR2DL1 (killer cell immunoglobulin like receptor, two Ig domains and long cytoplasmic tail 1)
- RAC1 (Rac family small GTPase 1)
- ITPR1 (inositol 1,4,5-trisphosphate receptor type 1)
- PLCG1 (phospholipase C gamma 1)
- IFNG (interferon gamma)
- CD34 (CD34 molecule)
- LCP2 (lymphocyte cytosolic protein 2)
- TNF (tumor necrosis factor)
- PTPN6 (protein tyrosine phosphatase non-receptor type 6)
- VAV1 (vav guanine nucleotide exchange factor 1)
- PTPN2 (protein tyrosine phosphatase non-receptor type 2)
- SYK (spleen associated tyrosine kinase)
- GRB2 (growth factor receptor bound protein 2)
- HRAS (HRas proto-oncogene, GTPase)
- LAT (linker for activation of T cells)
- FYN (FYN proto-oncogene, Src family tyrosine kinase)
- KIR2DL3 (killer cell immunoglobulin like receptor, two Ig domains and long cytoplasmic tail 3)
- TYROBP (transmembrane immune signaling adaptor TYROBP)
- PRKCA (protein kinase C alpha)
- HLA-C (major histocompatibility complex, class I, C)
- PRKCQ (protein kinase C theta)
